disease of metabolism
Homo sapiens, DISEASES (Jensen lab), knowledge channel; confidence from 1 to 5

A disease that involves errors in metabolic processes of building or degradation of molecules.

Identifier: DOID:0014667
Synonyms: metabolic disease; metabolic diseases; thesaurismoses; thesaurismosis
Parent terms: is a Nutritional and Metabolic Diseases
Child terms with annotated genes: mineral metabolism disease (40); acquired metabolic disease (117); phosphorus metabolism disease (11); lipid metabolism disorder (100); inherited metabolic disorder (717); Proteostasis Deficiencies (166); Metabolic Bone Diseases (11); Metabolic Skin Diseases (16); Malabsorption Syndromes (13); Water-Electrolyte Imbalance (3); Metabolic Brain Diseases (195); Acid-Base Imbalance (2); DNA Repair-Deficiency Disorders (72)

Genes annotated directly (12):
- APOA1 (apolipoprotein A1): confidence 4, AmyCo; UniProtKB-KW | confidence 5, MedlinePlus
- APOC3 (apolipoprotein C3): confidence 4, AmyCo | confidence 5, MedlinePlus
- APP (amyloid beta precursor protein): confidence 4, AmyCo; UniProtKB-KW | confidence 5, MedlinePlus
- CST3 (cystatin C): confidence 4, AmyCo; UniProtKB-KW | confidence 5, MedlinePlus
- GSN (gelsolin): confidence 4, AmyCo; UniProtKB-KW | confidence 5, MedlinePlus
- INS (insulin): confidence 4, AmyCo; UniProtKB-KW | confidence 5, MedlinePlus
- ITM2B (integral membrane protein 2B): confidence 4, AmyCo; UniProtKB-KW | confidence 5, MedlinePlus
- PRNP (prion protein (Kanno blood group)): confidence 4, AmyCo; UniProtKB-KW | confidence 5, MedlinePlus
- SAA1 (serum amyloid A1): confidence 3, AmyCo | confidence 4, AmyCo; UniProtKB-KW
- SAA2 (serum amyloid A2): confidence 3, AmyCo | confidence 4, AmyCo; UniProtKB-KW
- SERPINA1 (serpin family A member 1): confidence 4, AmyCo | confidence 5, MedlinePlus
- TTR (transthyretin): confidence 4, AmyCo; UniProtKB-KW | confidence 5, MedlinePlus

Genes annotated directly: confidence 4, UniProtKB-KW (209):
ABCA7, ADAM10, ADCY3, ADIPOQ, ADRB3, AFF4, AGPAT2, AGRP, AKT2, ALDOA, ALG1, ALG11, ALG13, ALG2, ALG3, ALG6, ALG8, ALG9, ALG9-2, ALMS1, ANGPTL8, ARL6, ARSK, ASIP, ATP13A2,
ATP6AP1, ATP6AP2, B3GLCT, B4GALT1, BBIP1, BBS1, BBS10, BBS12, BBS2, BBS4, BBS5, BBS7, BBS9, BCAR1, BSCL2, CAD, CAMLG, CAPN10, CARTPT, CAV1, CAVIN1, CCDC28B, CD38, CELA2A, CEP19,
CEP290, CFAP418, CISD2, CLCN6, CLEC16A, CLPS, CNR1, COG1, COG2, COG3, COG4, COG6, COG7, COG8, CPE, CTSF, DBN1, DCAF17, DDOST, DHRSX, DMXL2, DNAJC3, DPAGT1, DPM1, DPM2,
DPM3, DUT, DYRK1B, EDEM3, EIF2AK3, EIF2S3, ENO3, ENPP2, EPM2A, FCSK, FTO, FUT8, GALNS, GALNT2, GCGR, GCH1, GET4, GLIS3, GNAS, GPNMB, GSK3A, GSK3B, GYG1, GYS1, GYS2,
H0YJ60_HUMAN, HDAC8, HYAL1, IER3IP1, IFIH1, IFT172, IFT27, IFT74, INPP5E, INPPL1, INSR, KCTD7, KIDINS220, KIF7, LAS1L, LDHA, LEP, LEPR, LIPE, LZTFL1, MAFA, MAGEL2, MAGT1, MANF, MAPK8IP1,
MC4R, MCF2L2, MEFV, MGAT2, MIA3, MKKS, MKS1, MPDU1, MPI, MRAP2, MRPL39, NLRP3, NR0B2, NTRK2, NUS1, PCSK1, PCYT1A, PGAM2, PGM1, PHKA1, PHKA2, PHKB, PHKG2, PLAGL1, POMC,
PPARG, PPP1R15B, PPP1R3A, PPP5C, PRKAG2, PSEN1, PSEN2, PTF1A, PTPRN, PTPRN2, PTS, QDPR, RETN, RFT1, RFX6, SDCCAG8, SH2B3, SLC16A11, SLC16A13, SLC19A2, SLC2A4, SLC30A8, SLC35A1, SLC35C1, SLC39A8,
SLC6A14, SORL1, SRD5A3, SSR4, STAT3, STT3A, STT3B, STX5, SUGCT, TACSTD2, TBC1D4, TGFBI, TM2D3, TMEM165, TMEM67, TNFRSF1A, TPP1, TREM2, TRIM32, TRMT10A, TTC21B, TTC8, TUB, UCP1, UCP3,
UNC5C, VMA12, VMA22, VPS13B, VPS33A, WDPCP, WFS1, YIPF5, ZFP57

Genes annotated directly: confidence 5, MedlinePlus | confidence 4, UniProtKB-KW (119):
- PEX11B (peroxisomal biogenesis factor 11 beta)
- GCDH (glutaryl-CoA dehydrogenase)
- FOXP3 (forkhead box P3)
- NDUFAF5 (NADH:ubiquinone oxidoreductase complex assembly factor 5)
- GAA (alpha glucosidase)
- TCF7L2 (transcription factor 7 like 2)
- PAX4 (paired box 4)
- BCKDHB (branched chain keto acid dehydrogenase E1 subunit beta)
- HNF4A (hepatocyte nuclear factor 4 alpha)
- IRS1 (insulin receptor substrate 1)
- PEX2 (peroxisomal biogenesis factor 2)
- GNS (glucosamine (N-acetyl)-6-sulfatase)
- PEX16 (peroxisomal biogenesis factor 16)
- SLC7A9 (solute carrier family 7 member 9)
- PEX19 (peroxisomal biogenesis factor 19)
- CTSD (cathepsin D)
- NAGLU (N-acetyl-alpha-glucosaminidase)
- CEL (carboxyl ester lipase)
- COX15 (cytochrome c oxidase assembly factor COX15)
- LAMP2 (lysosome associated membrane protein 2)
- GBE1 (1,4-alpha-glucan branching enzyme 1)
- PEX3 (peroxisomal biogenesis factor 3)
- MT-ND3 (mitochondrially encoded NADH dehydrogenase 3)
- ETFA (electron transfer flavoprotein subunit alpha)
- HGSNAT (heparan-alpha-glucosaminide N-acetyltransferase)
- DNAJC5 (DnaJ heat shock protein family (Hsp40) member C5)
- POLG (DNA polymerase gamma, catalytic subunit)
- CTLA4 (cytotoxic T-lymphocyte associated protein 4)
- PMM2 (phosphomannomutase 2)
- ARSB (arylsulfatase B)
- SCO2 (synthesis of cytochrome C oxidase 2)
- ABCC8 (ATP binding cassette subfamily C member 8)
- SDHA (succinate dehydrogenase complex flavoprotein subunit A)
- LRPPRC (leucine rich pentatricopeptide repeat containing)
- IL2RA (interleukin 2 receptor subunit alpha)
- SGSH (N-sulfoglucosamine sulfohydrolase)
- CLN3 (CLN3 lysosomal/endosomal transmembrane protein, battenin)
- PEX13 (peroxisomal biogenesis factor 13)
- IDS (iduronate 2-sulfatase)
- DBT (dihydrolipoamide branched chain transacylase E2)
- PEX10 (peroxisomal biogenesis factor 10)
- MT-ND2 (mitochondrially encoded NADH dehydrogenase 2)
- CLN8 (CLN8 transmembrane ER and ERGIC protein)
- GNPTG (N-acetylglucosamine-1-phosphate transferase subunit gamma)
- HNF1B (HNF1 homeobox B)
- PEX6 (peroxisomal biogenesis factor 6)
- PSAP (prosaposin)
- HNF1A (HNF1 homeobox A)
- LDLRAP1 (low density lipoprotein receptor adaptor protein 1)
- NDUFS7 (NADH:ubiquinone oxidoreductase core subunit S7)
- IL31RA (interleukin 31 receptor A)
- HEXA (hexosaminidase subunit alpha)
- GBA1 (glucosylceramidase beta 1)
- OSMR (oncostatin M receptor)
- MFSD8 (major facilitator superfamily domain containing 8)
- ETFB (electron transfer flavoprotein subunit beta)
- SLC35A2 (solute carrier family 35 member A2)
- PDHA1 (pyruvate dehydrogenase E1 subunit alpha 1)
- PEX7 (peroxisomal biogenesis factor 7)
- GRN (granulin precursor)
- MCOLN1 (mucolipin TRP cation channel 1)
- GM2A (ganglioside GM2 activator)
- GUSB (glucuronidase beta)
- GNPTAB (N-acetylglucosamine-1-phosphate transferase subunits alpha and beta)
- KCNJ11 (potassium inwardly rectifying channel subfamily J member 11)
- BLK (BLK proto-oncogene, Src family tyrosine kinase)
- G6PC1 (glucose-6-phosphatase catalytic subunit 1)
- NPC2 (NPC intracellular cholesterol transporter 2)
- ETFDH (electron transfer flavoprotein dehydrogenase)
- HEXB (hexosaminidase subunit beta)
- PYGM (glycogen phosphorylase, muscle associated)
- SLC37A4 (solute carrier family 37 member 4)
- KCNQ1 (potassium voltage-gated channel subfamily Q member 1)
- IDUA (alpha-L-iduronidase)
- CLN6 (CLN6 transmembrane ER protein)
- GCK (glucokinase)
- PPT1 (palmitoyl-protein thioesterase 1)
- ARSA (arylsulfatase A)
- PTPN22 (protein tyrosine phosphatase non-receptor type 22)
- KLF11 (KLF transcription factor 11)
- CCR5 (C-C motif chemokine receptor 5)
- APPL1 (adaptor protein, phosphotyrosine interacting with PH domain and leucine zipper 1)
- ALG12 (ALG12 alpha-1,6-mannosyltransferase)
- COG5 (component of oligomeric golgi complex 5)
- AGL (amylo-alpha-1,6-glucosidase and 4-alpha-glucanotransferase)
- NDUFV1 (NADH:ubiquinone oxidoreductase core subunit V1)
- MT-ND1 (mitochondrially encoded NADH dehydrogenase 1)
- PAH (phenylalanine hydroxylase)
- SLC3A1 (solute carrier family 3 member 1)
- SUMO4 (small ubiquitin like modifier 4)
- PYGL (glycogen phosphorylase L)
- PEX14 (peroxisomal biogenesis factor 14)
- PEX1 (peroxisomal biogenesis factor 1)
- PEX26 (peroxisomal biogenesis factor 26)
- CLN5 (CLN5 lysosomal BMP synthase)
- PEX5 (peroxisomal biogenesis factor 5)
- MT-ND6 (mitochondrially encoded NADH dehydrogenase 6)
- PHYH (phytanoyl-CoA 2-hydroxylase)
- SURF1 (SURF1 cytochrome c oxidase assembly factor)
- PEX12 (peroxisomal biogenesis factor 12)
- DOLK (dolichol kinase)
- COXFA4 (cytochrome c oxidase associated subunit FA4)
- NEUROD1 (neuronal differentiation 1)
- ENPP1 (ectonucleotide pyrophosphatase/phosphodiesterase 1)
- COX10 (cytochrome c oxidase assembly factor heme A:farnesyltransferase COX10)
- LPL (lipoprotein lipase)
- MT-ND5 (mitochondrially encoded NADH dehydrogenase 5)
- NARS2 (asparaginyl-tRNA synthetase 2, mitochondrial)
- NPC1 (NPC intracellular cholesterol transporter 1)
- SUMF1 (sulfatase modifying factor 1)
- PFKM (phosphofructokinase, muscle)
- GLB1 (galactosidase beta 1)
- PNPLA3 (patatin like domain 3, 1-acylglycerol-3-phosphate O-acyltransferase)
- BCKDHA (branched chain keto acid dehydrogenase E1 subunit alpha)
- MT-ATP6 (mitochondrially encoded ATP synthase 6)
- TACO1 (translational activator of cytochrome c oxidase I)
- PDX1 (pancreatic and duodenal homeobox 1)
- CDKAL1 (CDKAL1 threonylcarbamoyladenosine tRNA methylthiotransferase)
- SMPD1 (sphingomyelin phosphodiesterase 1)

Genes annotated directly: confidence 5, MedlinePlus (312):
ABCA1, GLA, ACAD9, ELAC2, HLCS, GPHN, COX6B1, HSD17B4, HAMP, NDUFB3, UQCRB, MT-TL1, COX5A, MANBA, NDUFS1, PPOX, PHGDH, PDSS1, GNE, TYMP, COQ9, MCEE, FH, TPMT, OTC,
DNAJC19, LIPA, ASL, SCN4A, CTNS, VKORC1, ALDOB, SLC6A19, TIMMDC1, CACNA1S, MOCS2, MOCS1, MT-TV, ACOX1, PGK1, PET100, SLC19A3, GLDC, SLC22A5, TRPM6, DPYS, MCCC1, MT-TI, RNF216, AMACR,
LIPT1, CLCN5, IGF2BP2, ALAS2, DLD, MT-CO3, TSFM, COQ2, KL, SLC6A8, NAGS, MTR, FUCA1, TMEM126B, ITPR3, SLC30A10, NDUFB10, NQO1, PEPD, NDUFAF4, CPT2, SAR1B, COX14, ANGPTL3, SLC25A19,
ARG1, PNPLA6, MT-ND4L, ETHE1, PET117, SLC25A1, NDUFA1, UCP2, TRIB1, SLC25A20, COX8A, SLC34A3, GALC, NDUFS8, NDUFA2, SLC46A1, AMPD1, HLA-DQA1, NDUFA9, GALK1, CPOX, PHEX, DPYD, MT-CYB, ECHS1,
HIBCH, APRT, ABCC2, COA7, SUCLA2, HADH, MT-ND4, NDUFA13, PDHX, GNMT, NDUFB9, SLC7A7, BCS1L, MMAB, MMUT, MTRR, CP, NUBPL, IDH2, PCCB, PRPS1, MAN2B1, ECM1, AGXT, PDHB,
ALDH5A1, GALT, GALE, CTSA, MTTP, GFM2, COA8, NDUFA10, FARS2, NDUFV2, FBXL4, DMP1, MOCOS, SLC16A1, EARS2, CPT1A, CASR, NAGA, MCM6, MT-CO1, APOB, TAFAZZIN, DBH, D2HGDH, AKR1D1,
MT-TW, TM6SF2, MMADHC, AIFM1, MTFMT, LIAS, NDUFA11, TTPA, POR, IARS2, MBOAT7, AHCY, SUOX, COX20, DDC, CYC1, UROS, NGLY1, PC, ACADVL, FECH, NDUFS4, LYRM7, GAMT, FAH,
OPA3, ACADM, NDUFS3, SI, TPK1, SLC25A15, COQ7, HGD, HLA-DRB1, CYP2A6, NEU1, ACAT1, BOLA3, PPM1K, ASAH1, ATP7A, CALU, NDUFB11, HADHA, COA5, COA3, OAS1, DGUOK, ABAT, CYP2C9,
L2HGDH, SUCLG1, HMBS, COQ6, IL6, ALDH4A1, PCSK9, HSD3B7, SDHAF1, RRM2B, PDP1, PDSS2, TTC19, AGA, G6PD, PNPT1, CYP27A1, MTNR1B, NDUFAF3, FOXRED1, PRODH, TFR2, COQ4, DLAT, HJV,
COA6, UQCRC2, CBS, CAT, ACADS, TCN2, HPD, TIMM8A, NFU1, COQ8A, AUH, MVK, TK2, SERAC1, NDUFAF1, CLPB, IVD, BTD, PCCA, UQCC2, ASS1, ABCB1, NDUFS6, AMT, GALNT3,
GLUD1, MT-TK, MAOA, DHCR7, SLC25A13, GSS, NDUFA12, FASTKD2, HAL, MPV17, GFM1, HPRT1, FOLR1, HADHB, GATM, HLA-DQB1, ABHD5, MCCC2, CYP4F2, XDH, NDUFAF6, FMO3, CPS1, MT-CO2, TRMU,
MAT1A, DCXR, NDUFS2, TWNK, COQ8B, LDLR, HFE, ATP7B, GGCX, LCT, GNA11, UGT1A1, GRHPR, ALAD, AASS, PPA2, LBR, UQCRQ, SLC39A14, HOGA1, FTCD, UROD, MMAA, FGF23, GTPBP3,
ACSF3, LCAT, SLC40A1, TAT, PNPO, GCKR, MTHFR, SCO1, NDUFAF2, F9, TPI1, CAV3

Genes annotated directly: confidence 4, AmyCo (35):
SERPINA3, LECT2, C3, SDC3, ACTA2, LAMA1, AGRN, HBZ, LACRT, CLU, ALB, APOA2, AZGP1, ODAM, ACTG1, APCS, NPPA, EEF1A1, KRT14, IAPP, SDC1, C9, A2M, KRT5, MFGE8,
LGALS7, SEMG1, GPC1, FN1, HBB, SDC2, KRT1, ACTB, HSPG2, DCD

Genes annotated directly: confidence 4, AmyCo; UniProtKB-KW (6):
APOA4, APOC2, B2M, LYZ, FGA, APOE

Further genes annotated to more specific terms (278):
RFX5, CXCR4, GNPAT, HPS4, DNAJC6, VAPB, TRPM7, CLCNKB, ALPL, KCNJ6, BSND, STX3, CARD11, SMN1, U7, CLCNKA, BRIP1, LRP12, ABCG8, TMEM175, BLM, IL7R, WRN, RFWD3, EIF4G1,
TARDBP, POLR3A, PIGO, MED12, YWHAG, EPB42, MATR3-2, PANK2, NEK1, PKLR, RAD51, ATXN2, HPS3, SLC25A4, FANCA, HPS6, CIITA, BLOC1S5, FUS, PGAP2, CYP27B1, IKBKB, LTF, MYO5B, FOXN1,
ANG, RAD51C, MMP14, FANCC, LSM11, HPS5, HTRA2, MLC1, ERCC5, ATP1A3, PIGV, AFG3L2, AP3D1, MGME1, SLC6A3, C19orf12, PRKRA, RAB27A, FANCF, SLC12A3, DNAJC30, FANCB, RFXANK, KIF5A, CYP19A1,
CHEK2, MATR3, PLP1, PLIN1, TAP1, RNASEH2B, YWHAQ, TMEM230, RNASEH2C, DNAJC13, LRRK2, MT-TT, AP3B1, PARK7, UBE2T, RAB32, RFXAP, GJC2, FGGY, LRP2, MITF, TH, SLX4, SPTB, ABCG2,
DCLRE1C, SLC24A5, CIDEC, HPS1, JAK3, HNRNPA2B1, SBDS, WARS2, MT-TH, SPG7, MT-TP, NBN, FANCD2, PIK3R1, SYNJ1, LMNA, TOP3A, KIT, WDR45, RAG2, FXN, SLC18A2, CHCHD10, BCL11B, GPR143,
DNAJC21, TYR, ANXA11, SLC34A2, GIGYF2, SNAI2, PALB2, PMS1, MLPH, MAP1B, MLH1, MAD2L2, TIA1, MT-TF, CHMP2B, SPG11, PSMB8, ABCC6, RAB39B, SPTLC1, CYP2R1, YWHAZ, AGPS, UBQLN4, SNCA,
DNA2, ABCG5, SPTA1, KCNJ1, XPC, POLG2, PRKN, POLH, DCT, MYD88, ADA, OCRL, SCNN1G, RECQL4, AANAT, MAPT, BLOC1S6, UBQLN2, DTNBP1, LIG4, PINK1, HSD17B3, ALDH3A2, PRICKLE3, ERCC1,
SPR, C9orf72, SLC12A1, TUBA4A, MSH2, SRP54, UCHL1, SOD1, CHCHD2, TAPBP, HEPACAM, ZAP70, ALS2, TAP2, PTPRC, TYRP1, PMS2, LYST, ERCC2, VCP, SCNN1B, TAF1, FANCG, CDKN2A, CA12,
SLC45A2, MSH6, PRPH, ANK1, BRCA2, PRKDC, SQSTM1, FANCM, TP53, OPTN, EFL1, IL2RG, SETX, OPA1, VPS13C, TMEM106B, SAMHD1, SIGMAR1, FIG4, DDB2, PNP, BLOC1S3, AK2, TBK1, PFN1,
ADRA2A, XPA, RNASEH1, MC1R, TREX1, NR4A2, ACBD6, RRM1, CYLD, YWHAE, MYO5A, FANCI, BRCA1, MT-TS1, SLC2A9, PTRHD1, DCTN1, ERCC3, MT-TS2, TYROBP, POLR3B, NEFH, ERBB4, HNRNPA1, ADAR,
MAGED2, ATM, UQCRC1, EPCAM, XRCC2, SNCAIP, ELP3, DAO, ABCD1, FANCL, LRMDA, FTL, RAG1, SLC4A1, MLH3, RNASEH2A, FAAP100, CCNF, ERCC4, PLA2G6, VPS35, FBXO7, FANCE, LRP5, TGFBR2,
CD3D, OCA2, PTPA
